Organism: Homo sapiens
Source: Enrichr library HuBMAP ASCTplusB augmented 2022
Set type: marker genes of a cell type
Resource: https://hubmapconsortium.github.io/ccf-asct-reporter/

Genes (103):
ADCY2, ADGRG6, ANOS1, ASPN, B3GNT7, BARX2, BEX5, C1QTNF8, C2orf72, C3orf70, CAPN6, CCDC85A, CCN6, CD8B, CD8B2, CDH19, CDO1, CHMP4C, CHRDL2, CILP2, CLVS2, CNMD, COL11A1, COL11A2, COL1A2,
COL27A1, COL2A1, COL3A1, COL5A2, COL9A1, COL9A3, COLGALT2, DPT, DSC3, ECM2, ECRG4, EDARADD, EDIL3, EFNA1, EGLN3, EIF4BP2, FBXO2, FGFBP2, FGFR2, FGFR3, FHIP1A, FMOD, FOXA3, FRMD4B, FRZB,
FXYD6, FZD9, GALNT8, GLP2R, GLT8D2, GPR27, GPRC5C, HAPLN1, ITIH6, ITM2A, KIAA0040, KRT8, MAGEL2, MATN3, MCOLN2, MDFI, MEGF10, MGP, MIA, MYH14, NEBL, NKD1, NRK, OGN, OMD,
PRG4, PRKCZ, PWWP3B, S100B, SCIN, SCRG1, SDK2, SERPINA1, SERPINA3, SERPINA5, SLC38A3, SNORC, SOX5, SOX6, SOX9, SPARC, SPINT2, SPTSSB, SSPN, SSTR5, STK26, SYT13, TBX4, TCEAL2, TPD52,
WSCD2, ZNF648, ZNF711

Set: Articular chondrocyte - Knee
